GO term: 5'-nucleotidase activity
Species: Xenopus laevis
Database: Gene Ontology annotations
Description: Catalysis of the reaction: a nucleoside 5'-phosphate + H2O = a nucleoside + phosphate.
Identifier: GO:0008253
Synonyms: 5' nucleotidase activity
Parent terms: is a nucleotidase activity
Child terms with annotated genes: 5'-deoxynucleotidase activity (1)
Aspect: molecular function
Evidence codes: IEA electronic annotation; ISS sequence or structural similarity

Genes annotated directly (1):
- nt5c2.L (5'-nucleotidase, cytosolic II L homeolog): enables, IEA; ISS; ISS (has input 2'-deoxyinosine); ISS (has input 5'-xanthylate(2-)); 1 more

Genes annotated directly: enables, IEA (6):
nt5c3a.L, nt5dc4.L, nt5e.L, nt5e.S, nt5m.L, nt5m.S

Further genes annotated to more specific terms (1):
- hddc2.L (HD domain containing 2 L homeolog)
